# PD228324

Organism: Homo sapiens
Source: Probes & Drugs

Targets (4):
- ALDH1A1 (aldehyde dehydrogenase 1 family member A1): biochemical pActivity 4.65
- TDP1 (tyrosyl-DNA phosphodiesterase 1): biochemical pActivity 5.15
- ALOX15 (arachidonate 15-lipoxygenase): biochemical pActivity 4.4
- CYP3A4 (cytochrome P450 family 3 subfamily A member 4): biochemical pActivity 5.0
